# isoprenoid biosynthetic process

Organism: Candida dubliniensis CD36
Source: Gene Ontology annotations
Aspect: biological process
Evidence codes: IEA electronic annotation

The chemical reactions and pathways resulting in the formation of an isoprenoid compound, isoprene (2-methylbuta-1,3-diene) or compounds containing or derived from linked isoprene (3-methyl-2-butenylene) residues.

Genes annotated directly: acts upstream of or within, IEA (7):
IDI1, ERG13, ERG12, MVD, BTS1, HMG1, CD36_25670

Further genes annotated to more specific terms (1):
- ERG7 (lanosterol synthase)

Identifier: GO:0008299
Synonyms: isoprenoid anabolism; isoprenoid biosynthesis; isoprenoid formation; isoprenoid synthesis
Parent terms: is a isoprenoid metabolic process; is a lipid biosynthetic process
Child terms with annotated genes: isopentenyl diphosphate biosynthetic process (2); terpenoid biosynthetic process (1)
